Organism: Homo sapiens
Source: miEAA, NPInter mature

microRNAs (23):
- hsa-miR-100-3p
- hsa-miR-127-3p
- hsa-miR-1285-3p
- hsa-miR-193b-3p
- hsa-miR-196a-3p
- hsa-miR-199a-3p
- hsa-miR-199b-3p
- hsa-miR-2052
- hsa-miR-214-3p
- hsa-miR-216a-3p
- hsa-miR-221-3p
- hsa-miR-33a-3p
- hsa-miR-342-3p
- hsa-miR-410-3p
- hsa-miR-4307
- hsa-miR-490-3p
- hsa-miR-512-3p
- hsa-miR-548o-3p
- hsa-miR-575
- hsa-miR-612
- hsa-miR-615-3p
- hsa-miR-624-5p
- hsa-miR-628-3p

microRNA set: PTPRG
